Transcription factor: ZNF322 (zinc finger protein 322)
Species: Homo sapiens
Database: ChEA3 tissue library, breast
Content: genes co-expressed with the factor in samples of this tissue

Co-expressed genes (300):
MIER3 SP3 MATR3 ZBTB41 TOP2B SOCS4 ZNF627 ZNF510 PDIK1L ZNF12 CAND1 FAM199X ZNF184 HECTD1 RBAK ZBTB6 SPOPL ZNF24 ZNF146 PPP4R2 AGGF1 MAP3K7 ZBTB33 MAP4K3 MIB1
SMARCA5 RBM27 PDS5A SNX14 LTN1 TRUB1 SCAMP1 XRN2 SF3B1 CRNKL1 ZFP62 NBN ZDHHC20 ASB7 SNX4 EIF4B FEM1B PARG STAM2 PPP6R3 DPY19L4 PIK3R4 ZNF680 WAPL NUDT12
ANKRD18EP SCAF8 ELMOD2 LARP4 SLC39A9 ARHGAP12 ZBTB1 DHX40 DDX6 BBS10 ASNSD1 XRCC5 ARL5B TWF1 RPRD1A CMTR2 AP1AR MARCHF7 PANK3 CCNT1 EFR3A IDE AQR DHX9 XPO1
ARFIP1 STAG1 OXR1 RPE CPNE3 ERCC6L2 ZBED8 TBK1 SLC30A9 RAD17 LRPPRC TMEM184C COG3 SMARCAD1 RLIM LMBR1 PRELID3B ZNF572 ZFP1 SMAD5 UBR5 ZC3H11A RC3H2 ZMYND11 RBM12B
GOLGA5 RRN3 DNAJC13 FBXW11 ZNF227 PPP1R15B ZZZ3 UBR3 ANKIB1 DMXL1 FAM171B BCLAF1 ARPP19 GDI2 PLEKHF2 PRKAR1A SUCO ICE1 C3orf38 RANBP2 LMBRD2 ZNF140 TMED7 HNRNPH2 UBE4A
TAF9B TM9SF3 MBLAC2 BTBD1 ETAA1 DNAJB14 ZNF845 ATG2B ZNF148 SELENOI SPIN1 FHIP2A GTF2A1 ZNF484 CUL3 FAR1 RBM12 SRSF1 STT3B ATMIN CCDC117 BAG5 SMIM15 SLC35F5 RNF139
DCUN1D4 ZNF138 RNGTT PAIP1 ACAP2 TMED10 OTUD6B FAM91A1 C6orf120 ARL5A CCDC121 DHX15 AZIN1 HLTF LRRC1 HNRNPR EXOC6 TOPBP1 GABPA NRIP1 NOL11 MED13 TLK2 ZFYVE16 TAF7
EDEM3 IREB2 ZNF260 INTS2 SCYL2 ZNF420 SIX4 ZMYM4 FUBP1 RP3-382I10.7 PMS2 ATF1 TFAM MTNAP1 EIF3E PHOSPHO2 TASOR CREB1 SIKE1 CD2AP SAMTOR CLTC ZNF443 SPAST IBTK
CCNT2 ZNF254 AAGAB ZNF75D PI4K2B ARFGEF2 ZNF770 GNA13 CSNK1A1 CANX CCDC47 CNOT8 HMGN1 OSGIN2 KAT14 EPB41L5 RMP64 SMG8 RBM45 DYRK2 MMADHC B3GALNT1 GTF3C3 ZBTB10 GZF1
TCEA1 INPP4B FANCM ZBED8L GSKIP MAP3K2 SACK1B MSH2 PGGT1B ATP6V1C1 HNRNPLL POLR2M SLC30A6 SLC35A1 SETD3 PPM1A THAP12 HACD3 HNRNPK UBE3A NRAS CHUK MTX3 ZMYM2 FAM8A1
FBXO34 SEL1L ATP6V1A KIAA0232 TSN ZBED6 SLC30A5 EIF5 MTMR6 RAB22A WASHC4 KDM5B PNRC2 SHLD2 VIRMA LYSMD3 COPB2 TRAPPC8 TADA1 TRIP12 COIL GTF3C4 SYNJ2BP ANKRD46 CHMP2B
ZNF654 MFAP3 DICER1 NEDD1 ZSCAN32 AKAP11 UHMK1 EXOC1 SLC38A1 PHF3 NIF3L1 SLC25A46 USP38 ACBD5 FNIP1 RALGPS2 SPCS3 PCMTD2 ZNF664 CSDE1 AP5M1 PIK3C2A SETX LRBA ZNF410
